Organism: Arabidopsis thaliana
Source: Gene Ontology annotations
Aspect: cellular component
Evidence codes: IBA biological aspect of ancestor; IEA electronic annotation

Genes annotated directly (2):
- AT2G18740 (Small nuclear ribonucleoprotein family protein): part of, IBA; IEA
- AT4G30330 (Small nuclear ribonucleoprotein family protein): part of, IEA

Genes annotated directly: part of, IBA (10):
AT1G20580, AT1G70400, emb1220, AT3G07590, SNRNP-G, AT5G44500, AT4G02840, SmD3, AT3G11500, smB

GO term: U4 snRNP
A ribonucleoprotein complex that contains small nuclear RNA U4, a heptameric ring of Sm proteins, as well as several proteins that are unique to the U4 snRNP, most of which remain associated with the U4 snRNA both while the U4 snRNP is free or assembled into the U4/U6 snRNP or into a series of spliceosomal complexes.
Identifier: GO:0005687
Synonyms: snRNP U4
Parent terms: is a spliceosomal snRNP complex
